Organism: Homo sapiens
Source: miEAA, NPInter precursor

microRNAs (9):
hsa-mir-107, hsa-mir-150, hsa-mir-148a, hsa-mir-32, hsa-mir-222, hsa-mir-6807, hsa-mir-196a-2, hsa-mir-148b, hsa-mir-448

microRNA set: FUBP1
